SREBF2 (sterol regulatory element binding transcription factor 2)
Homo sapiens, ChEA3 tissue library, circulatory

Content: genes co-expressed with the factor in samples of this tissue

Co-expressed genes (300):
FADS2, TKT, G6PD, PLA2G3, PIAS3, WDTC1, SELENON, CIC, PBX2, REC8, PSKH1, DHCR7, IVD, WDR6, SCARB1, RAC1P2, EIF4A1P10, RPL3, SLC25A6, RPS6KA2, ATG9A, MTCO1P2, ACTG1P15, ARL2BP, EHD2,
GNA12, ACTN4, FDFT1, HNRNPA1P35, RGP1, INO80B-WBP1, AHCYL1, RAB5B, HLA-K, ANGEL1, DTX3, NQO1, GNAS, EIF4BP2, EPHX1, NUDT16, GAPDHP67, CFL1P2, MTMR10, WBP2, ZMYM3, RXRB, ALDH3A1, MAPK3, PIP5K1C,
ITGA10, NHSL3, WASF1, BAG6, C20orf96, HECTD3, MBOAT7, FADS1, ATF6B, HDAC7, ULK1, RPS4XP2, RPS3AP9, DVL3, EEF1A1P12, RP11-296A18.5, SLC35E2B, EIF4BP7, HSPB1, RP11-306I1.1, PIDD1, RPL28, DELE1, TTYH3, AIF1L,
DOK3, SOX13, ZNF76, GANAB, CPLX1, LSS, RP11-771F20.1, RAB11FIP3, RAB13, HNRNPA1P69, RPL5P27, PRKCSH, ANKRD53, CRTAP, TSC2, FTH1P7, BDH2P1, EIF3L, RPL7AP8, ZMIZ2, SYMPK, RPL36A-HNRNPH2, EEF1A1P38, SHC1, RNPEPL1,
AL135787.1, GRIK5, GAPDHP69, AC073900.4, RP11-219G10.1, EEF1A1P28, RP4-738P11.3, MTND4P12, RP11-476B13.2, EPAS1, HMGCS1, ABHD4, PDLIM1, RNF10, GAPDHP58, RPL5P9, RP11-140L24.4, TRAPPC9, BCAM, DYRK1B, PCNX3, RTL8B, ZSWIM4, ERF, TRAM2,
ANAPC2, EIF3LP3, HOMER3, ATN1, TGFB1, RNF44, ATXN2L, RP11-452G18.2, TMEM94, SF3A2, MTATP6P2, TRAF7, EEF1A1P29, CIMAP3, EFCC1, UBE2R2, VPS39, MATCAP1, MTND6P22, AP000436.4, PDE4DIPP4, PPP1R14BP2, WFS1, RPS4XP22, POLRMTP1,
AC000089.3, POM121, GRK2, RPL7AP33, ACTG1P16, RPS2P35, EEF1GP3, PTMS, USP21, PTPN23, ZBED3, SQLE, RP1-228H13.2, PI4KB, CTC-281F24.2, EEF1A1P9, SGSM3, FLI1, RPSAP53, RP5-1057J7.1, RP11-568J23.1, CARM1, RAB11B, PYCR2, ENTREP3,
HNRNPA1P56, RP11-949J7.8, CCDC97, PRRC2A, RP11-193H5.2, EEF1A1P34, PCBP1, RPL7AP66, POTEF, RPSAP18, MEF2D, RPS4XP8, PPT2, PNPLA3, ACTN4P1, RFX1, MARK4, RPL13AP6, NOP53, PACS2, EEF1A1P25, RPL19P20, RPL7P26, ANKHD1-EIF4EBP3, MED24,
PNPLA6, PTPRA, HNRNPA1P12, LDB1, SREBF1, VPS52, RP11-685B14.1, FHIP2B, EEF1A1P4, RP1-292B18.1, EMID1, TPT1P11, INPPL1, SETD1B, HNRNPA1P61, ADAMTS7P1, SKI, TPT1P12, RPL23AP63, MIMS3P, MLLT1, CAND2, RP11-112J1.1, RPL7P59, MLXIP,
EEF1A1P22, RP11-342F17.1, WASF2, HNRNPA3P7, OSBP2, MED16, RPS2P2, B4GALT5, RP11-810P12.1, EIF3CL, RP11-104D3.2, RP11-439L8.2, CYP27A1, SLC16A11, ARHGAP17, BMF, RNF123, CTDNEP1, H6PD, RPSAP29, RP11-815J4.7, RPS3, EEF1A1P19, WDR45BP1, MAP3K11,
TSPAN9, SCDP1, NRROS, TAF1C, HNRNPA1P27, GAPDHP25, HNRNPA1P65, GAPDHP46, ZBTB22, HNRNPA1P34, RAB1B, MVK, ZSWIM8, HLA-G, FGD1, DLGAP4, DOCK6, RPL5P18, PLCG1, CMIP, EIF3FP3, TBC1D17, TOX2, HNRNPUL2-BSCL2, DEGS2,
TPCN1, CDH24, RP11-680G24.4, XPO7, ITGB4, TNK2, FBXL7, CYB5R3, UBN1, RPL29P7, NHERF2, RPL29P12, AC092569.2, ARHGEF17, GRAMD1A, RP11-183G22.1, TSPAN11, RPL12P15, ACACA, RAPGEF1, BTBD2, MBD6, PDLIM1P1, RP11-9L18.2, MAN2C1
